Organism: Homo sapiens
Source: Enrichr library Rare Diseases GeneRIF ARCHS4 Predictions
Set type: genes associated with a disease
Resource: https://www.ncbi.nlm.nih.gov/gene/about-generif

Genes (200):
MTURN, ABCA2, SLC17A7, RBFOX3, LYNX1, NCDN, PKD1, NFASC, DNM1, SYT1, SLC6A1, DNAJC6, RBFOX1, ATP6V0A1, PREPL, IQSEC3, KCNC3, PRRT2, ZNF365, DLGAP1, FAIM2, SYNPR, CADM2, GABRA1, ATP2B3,
GAS7, TSPAN7, RAPGEF4, SNPH, GABRD, DLG2, CAMK2N1, KCNQ2, SCAMP5, SV2B, MAPT, AGAP2, SLC12A5, ADAM11, FAM168A, ATP1B2, TMOD2, RUNDC3A, KNDC1, RASGRF1, KCNS1, NGEF, GABBR1, PPFIA4, PRKAR1B,
LONRF2, VSNL1, SYN2, DNM3, NCS1, SNAP91, YWHAH, NAPB, GPRC5B, RAP1GAP, JPH4, ATP2B2, TMEM130, ADCY1, CA11, TMEM59L, PSD2, JPH3, FAM163B, HCN2, SYP, SLC1A2, NYAP1, B3GAT1, CPLX2,
CPNE6, KCNA2, PEX5L, THRA, TMEM151B, SNAP25, RPH3A, IDS, CLIP3, CABP1, SLC22A17, PAQR6, SCN2A, DNAJB2, SEPTIN4, SYT7, CALM1, APBA1, PLEKHB1, ABR, SLC6A7, PHYHIP, RIMS3, PCDHGC5, STXBP1,
KIF1A, FBXL16, UNC13A, DLG4, SYNGR1, STMN3, CLSTN3, PIANP, CDK5R2, OLFM1, SLC25A23, CAMK2B, PNMA8B, APLP1, SCN2B, LMTK3, ENO2, SV2A, UNC5A, SNCB, CNTNAP1, NDRG2, LGI3, NDRG4, KCNA1,
SRCIN1, GRIN1, CASKIN1, ADAM22, PACSIN1, APBB1, TPPP, ATP1A3, FAM131B, RAB3A, KIAA0513, EPB41L1, TUBB4A, HPCA, HPCAL4, NRGN, GRIN2A, KCNJ4, ASPNAT, KCNH3, CPLX1, PSD, KCNJ9, TEF, ACSL6,
SULT4A1, PPFIA3, MAPK8IP1, MCF2L, SEPTIN5, CEND1, KIF5A, DOCK3, NPTXR, PPP2R2C, PDZD4, RP5-1187M17.10, CADM3, NPTX1, KCNT1, CALM3, ADGRB2, MAP1A, ATP9A, GALNT17, CHRM1, MAPK8IP2, BRSK1, AK5, SLC6A17,
SLC8A2, GDI1, RAB6B, GABBR2, CHN1, SCD5, KCNC1, DIRAS2, HAPLN4, NRXN2, MAPRE3, GNAO1, BSN, CAMKK2, SEPTIN3, ARNT2, SPTBN4, KIF3C, SYT11, VAMP2, CAMK2A, SYN1, STX1B, CHD5, PHF24

Set: Juvenile myoclonic epilepsy
